TXLNA
Homo sapiens, Enrichr library BioPlex 2017

Set type: proteins that physically interact with the named protein or belong to its complex
Resource: http://bioplex.hms.harvard.edu/

Genes (21):
- BBOX1 (gamma-butyrobetaine hydroxylase 1)
- C1orf122 (chromosome 1 open reading frame 122)
- CPNE2 (copine 2)
- GFOD2 (Gfo/Idh/MocA-like oxidoreductase domain containing 2)
- GRAMD2B (GRAM domain containing 2B)
- HENMT1 (HEN methyltransferase 1)
- HIF1AN (hypoxia inducible factor 1 subunit alpha inhibitor)
- IFT74 (intraflagellar transport 74)
- KIF2B (kinesin family member 2B)
- MIS18A (MIS18 kinetochore protein A)
- PPP1R21 (protein phosphatase 1 regulatory subunit 21)
- RGS20 (regulator of G protein signaling 20)
- RNF135 (ring finger protein 135)
- SNRNP27 (small nuclear ribonucleoprotein U4/U6.U5 subunit 27)
- STX12 (syntaxin 12)
- STX3 (syntaxin 3)
- TBK1 (TANK binding kinase 1)
- TRIM44 (TRIM family member 44)
- TXLNB (taxilin beta)
- TXLNG (taxilin gamma)
- TXNDC11 (thioredoxin domain containing 11)
